Organism: Homo sapiens
Source: Harmonizome dataset TISSUES Curated Tissue Protein Expression Evidence Scores
Set type: tissue
Association: protein-tissue associations by integrating evidence from manual literature curation
Measurement: association by literature curation

Genes (32):
AKAP3 AKAP4 ATP1B1 CCIN CD46 COL28A1 DEFB123 DNAI1 ESX1 EXO1 H3C1 H3C10 H3C11 H3C12 H3C2 H3C3 H3C4 H3C6 H3C7 H3C8 HOXD1 IZUMO4 ODF1 OR7A10 OR7A5
PRM2 SPACA3 SPATA6 UBE2D2 UBE2I WARS1 XPA

Gene list: gametocyte
A cell from which gametes develop by meiotic division, especially a spermatocyte or an oocyte. (BRENDA Tissue and Enzyme Source Ontology, BTO_0000996)
